Organism: Drosophila melanogaster
Source: Gene Ontology annotations
Aspect: molecular function
Evidence codes: IEA electronic annotation; ISS sequence or structural similarity

Genes annotated directly (3):
- CG9010 (uncharacterized protein): enables, ISS
- Gapdh1 (Glyceraldehyde 3 phosphate dehydrogenase 1): enables, ISS
- Gapdh2 (Glyceraldehyde 3 phosphate dehydrogenase 2): enables, ISS; IEA

GO term: peptidyl-cysteine S-nitrosylase activity
Catalysis of the transfer of a nitric oxide (NO) group to a sulphur atom within a cysteine residue of a protein.
Identifier: GO:0035605
Synonyms: S-nitrosylase activity
Parent terms: is a transferase activity, transferring nitrogenous groups; is a catalytic activity, acting on a protein
